Factor: DMC1 (DNA meiotic recombinase 1)
Species: Homo sapiens
Database: ChIP-Atlas target genes
Method: ChIP-seq peaks within 1 kb of the transcription start site, averaged over public experiments; at most 1,000 genes are listed

Genes ranked by mean peak score (1000):
ZFP92, AMN, MTRNR2L8, SLC39A4, RNF166, MID1, SPRY3, S1PR4, C2CD2, B4GALNT4, PDXK, IL17C, ZNF469, MTRNR2L2, ACIN1, OR6B2, ARSD, DPP7, MAGEA11, P3H3, ARHGAP36, PHYKPL, SHROOM2, PSMB11, SLC6A19,
ART5, NTSR1, ITGB2, TMPRSS3, ACE2, ASB2, OR2B11, RNF213, NLGN4X, STK25, ADGRA1, CRACR2B, CYBA, ARSH, LAGE3, RPS4Y2, ARMCX6, NOTCH1, ADCYAP1, DRD4, IDUA, COLEC11, NOX1, KCNJ5, KANK1,
CBLL2, PLAC1, SMARCA2, ATP1B4, IRAK2, ITGAE, GPSM1, IQSEC2, USP40, KRTAP10-6, LAIR1, KLK11, RNF224, ESPNL, PLXNA3, KRTAP10-4, TNK2, AMMECR1, IL32, F10, PNCK, TEX52, CERS3, CAB39L, FETUB,
ACSL1, MAD1L1, TMLHE, CARD11, DNAH17, CLDN2, PPFIBP2, TGIF1, CAMTA1, CAMKK1, TRPM2, VCY1B, VCY, RGS11, ADSS1, D2HGDH, COL18A1, GOLGA8A, OR2W3, SLC26A1, MAGEC3, CASQ1, SLC6A8, IKBKG, KDELR3,
GALP, S100A9, FOXF2, NBL1, KLHL15, VCX3A, GAB3, FAM53A, VCX2, DIPK1B, PFKP, JAG2, VENTX, ZNF275, TMEM35A, MOSPD1, CXorf51B, CXorf51A, SYT8, SFTPC, JRK, FGF17, SH3RF2, DCX, SPATA6L,
SLC6A20, PLPP6, BRWD3, CPNE7, SLITRK2, ADAMTS16, TYMSOS, CYTH1, FTCD-AS1, NFATC1, TNNI1, PLEKHG6, RAB39B, PERCC1, FER1L6, GRAMD1B, AMELY, RASGEF1C, PCDH1, CYFIP1, MOV10L1, IFITM5, POTEM, BDKRB2, SQSTM1,
LPIN2, BPY2C, BPY2B, BPY2, KRTAP10-3, F8A3, F8A2, F8A1, ADAMTSL5, PDK3, MYH3, SLC16A8, CNPY1, KCNAB1, H2AB3, H2AB2, H2AB1, POTEH, PTPN7, SBK2, AK3, CDKL5, VAV2, ZNF331, KRTAP10-10,
TCEAL8, OR2T7, SCRT2, CD2, MPP1, NAA10, LRP2BP, ZNF444, SPRN, DMD, IL9R, SMIM10, PTBP1, HYAL1, ITM2A, HEPH, NBEAL2, SMG6, SLC16A3, LYNX1, OR2T27, KRTAP10-7, ALKAL2, PIGX, CEP19,
RAP1GAP, FSCN2, SLC35B2, DMRT2, KCNE5, ACMSD, FOXD4, FAAP20, ASPRV1, PJA1, RTL9, TMSB15B, LRRC4B, RHBDL1, OPN1LW, C22orf31, TNNT1, SH2D1A, MOB2, RHOXF1, TULP3, TIMP4, ATP4B, DEFB134, F8,
THEM6, NSMAF, TSBP1, CHIT1, VCX3B, ARSL, YWHAH, TM9SF3, NINJ2, CCDC187, EIF4A3, KLK4, CDKN1B, CAV3, RGPD2, TBX22, PSORS1C1, C6orf15, NRG1, DIO3, ANKRD65, OR2M2, RBMX2, FBLN2, EPPK1,
SLC39A14, PIK3R1, LCN9, BLVRB, ARGFX, SALL2, SERPINB1, C1QTNF8, SLC19A1, RHOB, SLC7A2, LDHAL6A, CSAG3, RAB22A, RNF31, TSPAN6, ZBTB48, SHTN1, MTM1, TCEA2, HEBP1, MIOX, AP3M2, CHL1, APRT,
SMARCA1, OLFM4, KAZN, ECI1, RHEB, ZNF71, SRSF9, DYNLL1, SLBP, PACS1, FATE1, TYMS, DAPK2, SRMS, HBB, PLEC, FGF22, MACF1, LRBA, SMARCA4, HOXA9, EGFL7, DEFB125, MBNL3, TOP6BL,
VIPR2, SESTD1, RADIL, LOC102724652, CRYAA, DUSP5, CDH2, PYCR3, UBXN7, SET, SH3PXD2B, SLC37A4, ELOVL2, EIF2AK3, MAST2, CENPI, TLK1, OLFML1, GAS2, LTF, TUB, H2AZ2, NRROS, TMEM70, RGPD1,
ZNF354B, PHF10, LCE1C, PRSS55, TMEM89, RASA2, NRN1, AKAP7, SFT2D3, VGLL4, UNC5A, ERG, C1orf53, MTERF2, MICAL2, NPIPA8, GPR62, TMEM210, ANHX, MTNR1A, SAC3D1, NT5DC3, DSP, PRKAG2, GTF2IRD2B,
RTN1, PFKL, NADK, FOXD4L1, COA8, BAG5, PVALEF, LMTK1, DYNC1LI2, CHIC2, STXBP5, LY6E, DESI2, CNOT6, SLC1A1, ANKRD10, RUNX2, ENHO, NPPA, USP28, SMKR1, MRTFB, RBM17, FAM184A, EMILIN2,
DPP9, NUDT3, ZCCHC14, PAWR, SLC32A1, RCAN2, PDCD1, ADO, DEUP1, BNIP3, AGT, MEIOB, IGFBP3, PGBD2, TTC28, RARG, SLC9D1, RCN2, FCHSD2, DCUN1D2, COTL1, ALOX15B, AFF1, UBE3C, PTTG1IP,
FBXO31, TTC9C, HNRNPUL2, LILRB4, AUTS2, HPCAL1, ARL5A, ECHS1, DCAF8L1, ZC3H7A, RCAN1, QDPR, CDV3, ARHGEF10, OR2G2, KANSL1, GEMIN7, ABCG1, FAM53B, YBX3, PDS5B, LGALS8, ZNF318, PARP16, RMI2,
CNR1, YWHAQ, RALBP1, KLF9, IGSF11, NEK7, TSEN34, PNMA1, MBOAT7, EIF4G1, SPACA5, KIF1B, EMID1, CX3CR1, RRP1B, LAIR2, HSF2BP, FANK1, SLC25A40, DBF4, ALDH1A3, SYPL2, REEP5, PLPP2, ARHGAP12,
SEPTIN4, RND3, KCND3, FBXO11, UBN2, ATXN7L2, TUSC1, TMEM82, ADNP, REEP3, JMJD1C, GRAMD1C, DOC2B, XPO6, RAB21, DDI2, OTUD7A, L3MBTL4, KLHL13, FBXO30, CCSER1, UBXN2A, ELL2, RIPOR2, POU4F2,
PDYN, DGKZ, SLC25A15, SOCS5, SMPD4, SCGB3A1, MZT2B, ARFGAP1, TTLL11, SLC15A4, NIBAN2, OST4, MARK2, ABHD16B, SYT3, MAMLD1, TM6SF1, ITSN2, ENTPD5, BBOF1, COLEC12, ANO1, SH3GLB2, PTP4A2, PER2,
DUSP2, AFG3L2, USP6NL, TNNI2, VAX1, TSEN54, TMEM184A, LAD1, KCTD7, CASKIN2, GALNT12, SDF4, NEUROG2, KLHL35, INPP4B, B3GALT6, NT5DC1, FASN, PPP5D1P, NAGLU, CALM3, AGXT2, ULK2, SLC25A37, FAM117B,
TMTC1, CHSY1, CALM2, SLTM, TAAR6, SLC35D3, EFHD2, ZNF746, TMEM201, RPS6KA2, PUSL1, ACAP3, SRXN1, SELENOS, MCM9, RIMS2, GRIN1, EVC, EBPL, DLGAP1, TMEM71, PHF20L1, JOSD1, COQ2, TSPAN5,
BPTF, TRIM71, SIGLEC5, PLCG1, FRMPD4, CHPT1, CNOT6L, TEX29, GATAD1, RNF227, ARFGAP3, TP53I11, TEX9, SCCPDH, RFX7, PRKAR2A, PDS5A, IFFO2, PDE8B, DNAJC5, CLIP4, TAPT1, ATXN7, ZNF48, SRSF4,
CHST10, CCNJL, BHLHE23, TET3, SBF1, MSANTD1, MELTF, GPT2, UBE2E2, SPTLC2, RXRA, RDH8, RAC1, PALS2, ABLIM2, XPO7, SNX10, GLDC, GCLM, CHAF1B, ARFGEF1, TPRG1L, TBC1D1, PRKG2, NAV1,
MYCL, CIROP, ATP13A2, ABHD1, SEMA3F, FBXL17, ABCB10, PKN1, ELAVL1, TOLLIP, PKIA, FOXRED2, CRPPA, SLC25A24, UTP4, PURA, PELI3, DERPC, CHTF8, CABP7, BOLA2-SMG1P6, BOLA2, ANKEF1, VPS26A, ISG20,
ENDOG, SCTR, ID4, HSF1, GAA, DOK4, DOCK7, BOP1, SYNE4, ZNF705G, MAST1, ERAP1, CCND3, ANKRD6, ADAM23, HSPA12A, B3GALNT1, RUFY1, PPP1R35, LSM14A, LRRC63, EID2, CYFIP2, ACBD3, NOS1AP,
MAPKAPK5, HOMER3, CCSER2, ARRDC4, SETD5, KCTD12, DIP2A, ASXL1, ADGRB3, ZNF639, SYNJ2, PINK1, NCOA2, CAPRIN2, CFAP92, CENPB, CDC25B, UBALD1, SLC27A4, PITPNA, KRTAP2-1, UBE2D3, TTC3, PIGP, PCYOX1L,
PAIP1, KRTAP2-4, HIPK1, GET4, CISD2, SMAD4, SKIL, SGCB, RUNDC1, PTGES3L-AARSD1, PTGES3L, PBX4, MYBBP1A, MAPRE1, FAM174C, EFNA5, CLMP, BPHL, TATDN2, RABL6, NLGN2, MCMBP, MBD3, INAFM2, GMDS,
ZNF705B, TRIM39, KDM3B, ARHGAP8, ZNF365, TSPAN3, SYT17, EXOSC6, PLPPR5, NT5M, MTMR12, MAEL, ILDR2, AGPAT5, SEMA4C, RNF126, CYP46A1, ARF1, ADCYAP1R1, ZNF416, TNRC6A, PRR16, PLAGL1, PEAK1, LMO4,
JAK1, HMG20A, OTULIN, NT5C2, TOP2B, SSTR5, NACAD, GRM6, DAZAP1, SETD1A, IQSEC3, HESX1, GOLPH3, APPL1, TMEM87B, SLC9A5, SDC1, PTPRS, NKAIN2, MRPL37, FXN, FAM169A, CYB5R5, CHMP4A, YTHDF1,
USP22, SH3GL2, RYBP, PRKCE, PRDM4, EML5, CORO1C, BCAR1, TCERG1L, SRPRB, RNF103-CHMP3, RMND5A, KIF3B, DNAJC11, CHMP4B, WNT6, TLE2, FBXL5, ESPN, DUSP14, CCN2, VARS1, UGCG, POLE4, HSD11B1,
GTF2I, FHDC1, ERN1, WASF3, USP3, PTPRG, PROK2, NUDT8, FANCE, FAM168B, STARD8, SPACA3, KCNQ3, INSIG1, GP1BB, EBI3, DNMBP, DNASE1L1, CBX3, ACTR3B, SLK, POLR2E, PEX10, PER3, NR6A1,
MAF, LYRM9, LRRC3B, HGH1, FUT4, ANTKMT, UTP18, TMEM158, SHOX2, RIC1, PTOV1, PFKFB3, PARD3, PAPPA, NAA50, MBTD1, ITPK1, GRAMD1A, ATP6V1A, TANGO2, PXK, GSDMD, CTDP1, ARVCF, AADAT,
SLC25A22, RCE1, DCDC2C, CSRNP1, BACE2, ATP8B2, PLD6, FOXE3, CPXM2, CD47, TRPV1, SRRM2, SGMS2, PGPEP1, LYSMD2, LOC102723451, C21orf140, CPNE9, CCDC183, ADNP2, YRDC, UBE3A, PABPN1L, LRRC8D, INA,
HERC2, FOXD3, CARNMT1, C1orf122, TCF4, SPG21, SHBG, PRDM10, OR4K2, HP, FXR2, PGCKA1, C13orf46, TMEM163, SYPL1, SMURF1, PREP, PCYT1B, NUP210, NAV2, FBXO34, CPOX, COLGALT2, BAHD1, SLC25A47,
SLC16A6, SELENOO, RETREG2, PTS, CNPPD1, CHD6, ARSG, ACTN4, PIAS2, NDRG4, KATNAL2, DENND1B, CNNM3, CLTB, ANKS1B, SLC7A6, KCNV2, ESRRG, CD207, TMEM59L, TIMP3, THAP3, TFDP1, SYT14, SETD2,
PDF, MAFA, LIN7B, FAM171A1, DENND2A, DACT1, BMP2K, BCAS4, ATP10A, VN1R5, SIGLEC14, SESN1, SAP25, RETREG1, REL, MLLT10, MCC, COL19A1, WIZ, UBE2O, TMEM181, SULT1E1, SPIRE1, PSMG2, MTUS1,
MLNR, FAM131B, ADARB1, AANAT, PPM1A, EPN1, DAP, SPCS3, OXR1, FLT3, DLX4, ADGRD1, WRN, USP13, TRIM47, SMCHD1, SLC45A4, RAB6A, RAB4A, PURG, PHLPP2, MTHFD2L, HEXD, FAM131A, CKAP5,
SORCS3, LRRC36, KCTD19, GRK3, CITED2, VASH1, OBSL1, IFIH1, GCA, CDR2L, AK5, ZNRF1, USP24, SPTBN1, KRTAP2-2, KIAA1549, DSG2, ZNF697, WDR43, TENT4B, RNF145, PDZRN3, PBRM1, MARVELD1, INPP4A,
GNL3, C3orf80, BMPR1B, SLC35E1, SF1, SEPTIN3, NOCT, MAP3K5, IGFBP2, FZD6, EPB41, CNNM4, BRWD1, RPL7, RDH10, LRRC8A, KYAT1, CLSTN1, CGREF1, INTS15, ZNF239, TRPC1, TFAP2B, SRSF2, SPATS2L
